GO term: regulation of cardiac conduction
Species: Xenopus tropicalis
Database: Gene Ontology annotations
Description: Any process that modulates the frequency, rate or extent of cardiac conduction.
Identifier: GO:1903779
Parent terms: is a regulation of heart contraction
Regulates: regulates cardiac conduction
Aspect: biological process
Evidence codes: IBA biological aspect of ancestor; IEA electronic annotation

Genes annotated directly (2):
- tmem65 (transmembrane protein 65): involved in, IBA
- tnni3k (TNNI3 interacting kinase): acts upstream of or within, IEA
